Relations of Homo sapiens SYPL1 in curated interaction databases, through Pathway Commons

SYPL1 interacts with ALG3 (IntAct) [PMID 29547901]; ARFGAP3 (IntAct/BioGRID) [PMID 32296183]; ATG9A (BioGRID) [PMID 34369648]; ATP4A (BioGRID) [PMID 17255364]; C9orf78 (BioGRID) [PMID 35241646]; CANX (BioGRID) [PMID 35271311]; CIB3 (IntAct/BioGRID) [PMID 32296183]; CTBP1 (IntAct) [PMID 31041561]; HSCB (IntAct/BioGRID) [PMID 28380382]; LGALS3 (IntAct/BioGRID) [PMID 28514442, 33961781]; LMNA (BioGRID) [PMID 24623722]; MAP2K3 (BIND) [PMID 15866172]; MAP2K4 (BIND) [PMID 15866172]; MAP2K6 (BIND) [PMID 15866172]; MAX (BIND) [PMID 12808131]; MCU (BioGRID) [PMID 33961781]; MYC (BIND) [PMID 12808131]; NCAPD3 (IntAct) [PMID 29028794]; NR3C1 (BioGRID) [PMID 31182584]; PBX3 (IntAct/BioGRID) [PMID 32296183]; PPIF (IntAct/BioGRID) [PMID 32296183]; RBFA (IntAct/BioGRID) [PMID 32296183]; SDCBP (IntAct/BioGRID) [PMID 32296183]; SMAD4 (BioGRID) [PMID 31932471]; TAF1 (BIND) [PMID 12808131].
SYPL1 interacts with TARS2 (IntAct/BioGRID) [PMID 32296183]; TEX101 (IntAct/BioGRID) [PMID 30097533]; TEX44 (IntAct/BioGRID) [PMID 32296183]; TOMM22 (BioGRID) [PMID 31536960]; TRIM25 (BioGRID) [PMID 29117863]; TRIM67 (BioGRID) [PMID 36215168]; VAMP2 (IntAct/BioGRID/HPRD) [PMID 10370136, 28514442, 33961781, 35271311]; VAMP3 (IntAct/BioGRID) [PMID 28514442, 33961781, 35271311]; VAMP8 (IntAct/BioGRID) [PMID 28514442, 33961781]; VIRMA (BioGRID) [PMID 29507755].